SREBF1 (sterol regulatory element binding transcription factor 1)
Homo sapiens, ChEA3 tissue library, circulatory

Content: genes co-expressed with the factor in samples of this tissue

Co-expressed genes (300):
BCL9L, SIX5, SCAMP4, TBC1D17, TNRC18, PLXNB2, DVL2, BCL3, MNT, CES2, ACTMAP, DVL3, MID1IP1, FHIP2B, BCORL1, SLC25A23, CNOT12, PIGO, STAT6, CTIF, NUMBL, G6PD, CC2D1A, SDC3, SYMPK,
RNF215, CNTNAP1, CLSTN1, SUMF2, TNPO2, NLGN2, SREBF2, HNRNPUL2-BSCL2, CUEDC1, CLIP3, TESK1, NRSN2, TRIM8, GNA12, IQSEC2, FZD2, CAMTA2, JUND, SLC1A5, TRIOBP, TFE3, SRF, NPR2, SRC, SPATA2,
PC, AGPAT3, RANBP3, TLE5, MOB3A, SOX12, CTC-281F24.5, TMEM129, SYNGAP1, MAPK7, SSH3, NUAK2, NAT14, SORBS3, TKFC, RUSF1, CYB5R3, TMEM184B, SPPL2B, STXBP2, PDLIM7, SLC67A1, ANKRD11, ZER1, TAF6,
RCOR2, SESN2, IL17RC, ZFAND3, PRKCSH, ARFIP2, LDOC1, GPAA1, DNAJB2, LSS, PRR12, TBC1D20, ABHD4, CRTC1, WIZ, GAL3ST4, SLC25A42, LHPP, ULK1, CNN2, FOXF1, ARFGAP1, PCNX3, TM9SF4, TMEM8B,
NDST1, ZNF579, PLD3, D2HGDH, RTL8A, CHST14, CYB561A3, MRTFA, RUSC2, AP2A1, NFKB2, TMEM214, MED16, ZNF703, RAI1, CTSD, SLC6A9, EHD2, CTSA, WDR81, ZBTB12, ATN1, RAB11B, ABCC1, FKBP8,
CSNK1D, TMEM256-PLSCR3, PCK2, PACS1, PIGQ, GLI1, NCKIPSD, TRIM62, INPPL1, CTDNEP1, LRFN3, PLEKHH3, GANAB, ARSA, SPATA20, SUFU, PPDPF, FGD1, PLEKHG2, TMEM175, SYVN1, ATP13A1, AKT1S1, BET1L, OCEL1,
ZNF865, ATG13, SCMH1, NFE2L1, SMG6, RING1, FASTK, B4GALT1, ABHD8, TMEM259, BAHCC1, TSSK6, DLG5, MTCL1, ZFP41, SYDE1, DMWD, SBNO2, LMF2, FKRP, ATG9A, THAP8, COL9A2, MGAT1, BAX,
JOSD2, TAB1, OTUD5, USP21, SKI, PCED1B, APOBEC3C, G6PC3, LLGL1, PROSER2, RNF123, ZNF444, ARHGAP1, GGT7, SCAF1, MAST2, AGPAT1, NUCB1, PCBP4, NAA60, ADGRB2, PTPRH, TMEM132A, CDK16, USF2,
CLCN7, MED25, ACTN1, PHGDH, ADM2, SAMD4B, NECAB3, SLC2A6, EPS8L2, FAM234A, TNFRSF1A, AGRN, GPR173, BTBD2, TOM1, MEGF8, GLI4, SLC39A7, PRAF2, KDM5C, SLC39A13, GSK3A, PYCR1, SHISA4, PYGO2,
DNASE2, NATD1, NAGLU, TECR, CTD-2021A8.2, DAG1, EPHX1, UBXN6, CHAC1, MLLT1, SHKBP1, MAP2K7, P3H3, PSKH1, ATF6B, ZNF213, LRP10, ENTREP3, EFEMP2, NCKAP5L, RP11-5A19.5, SHC1, UBALD1, FAAP20, ELSPBP1,
IGFL1P2, OR4A4P, RP11-844P9.4, SPRR2B, MAN2B1, DGCR2, ZNF687, SDF4, TMEM94, GTPBP2, KCTD11, PPIL2, MPND, UQCRFS1P1, PHLDA3, CD81, EPN1, ABCD1, PLXNA3, ZNF513, RAVER1, CTD-2314B22.2, ASIC1, NPRL3, FBLN7,
PCED1A, TBC1D25, SETD1B, DEFA6, VAV2, ANKRD13D, BMP1, GLI2, PCDHGA11, OR7E159P, MAP3K10, ARHGEF17, RNF187, CCDC92, CNOT3, UBAP1, YIF1B, PRRC2A, SLC38A12, BCL9, PSPH, F8A3, ABCB8, TSPAN4, PLOD3
